Gene set: H3K36me3 Penis Foreskin Fibroblast Primary Cells
Species: Homo sapiens
Database: Enrichr library Epigenomics Roadmap HM ChIP-seq
Set type: genes marked by a histone modification in a cell type, from ChIP-seq
Resource: http://www.roadmapepigenomics.org/

Genes (461):
ACYP1, CD27, TRAK2, MYO1F, MIR144, ANGPTL6, NCAPG2, PDLIM4, GZF1, COPS6, HEXIM2, SNORD82, MINPP1, AIF1L, TNNI1, HMBS, LAPTM5, CADM4, LCN10, SYT15B, MT1X, JOSD2, TRMT2A, LYSMD1, TEX264,
ALPL, NEAT1, CEACAM7, KCNC3, TAS2R30, ZNF728, TTC24, PRMT3, CEACAM5, CDC26, DCUN1D2, TTLL3, FOXO3, HOXB9, CNTFR, PURA, MIRLET7A2, ZFP14, PSG7, PRKAG3, RPL30, BPGM, CBX8, MIR196A2, PRSS21,
SPEF1, EAF1, TRIM71, SF3B4, MIR9-3, MIR3074, SCNM1, RLN3, LRRC37A, PTCD3, HNRNPA1, MIR9-1, KBTBD7, PLAC8L1, SERPINB8, CEACAM6, SNAI2, EYA3, TRMT6, KCNK7, DDIT3, ZNF791, MIR181B1, FAM131C, GJC2,
FBLN2, KLHDC7B, VWA1, P2RX5, SLC12A8, CHML, RMI2, KAT6B, MIR221, VEGFB, BAG2, UTRN, FXYD1, PRLH, PAX2, KRT18, RALBP1, ZNF732, MTA2, ZIK1, MAP2K7, AKT1, PTX4, GPR135, STRADB,
GTF3C2, EGR3, SNX32, PCYOX1L, TSGA10IP, GGA3, ACTR1A, LHPP, GGN, TAS2R50, YIF1B, CCDC166, NIT1, PRKG2, CEACAM3, MRC2, PRSS2, TAS2R45, CBFA2T3, TAS2R19, BIRC7, PCDHGA8, ZNF646, CDK13, CIC,
AGER, DIO3, ARHGDIG, HOXA6, SMTNL2, PSMC3IP, BCL2L11, MRPL27, SGIP1, OR1Q1, PTMA, SYNPO, FBXL16, MCM8, TAS2R33, CORO1B, GJD3, SKA3, PPY, TNIP1, S100PBP, NT5C1B, AP4B1, CIAO1, IGFBP6,
ICAM5, FAAH, DENND4B, BAIAP2L2, TIMM8B, FITM1, WBP2NL, SPINT1, ZSCAN4, PRDX6, APBA2, PAX3, PSG6, ZNF607, PSG9, IGSF6, ADAP1, RAB3A, SYT15, CCDC83, MIR302B, DAB2IP, EBI3, PFDN5, LY75,
TIAL1, BTF3L4, SLIT2, TBK1, TAS2R20, MIR424, CDRT4, ZNF143, PSG1, OTOP2, COG8, LRRC14B, TMEM44, HS3ST6, FGF22, PPOX, POMGNT1, SERPIND1, MIR103A1, STAU1, DLGAP4, MYL4, SAMD4A, COL12A1, ZNF512,
PSG4, C1QL4, CS, CDC42EP1, ZNF595, MIR331, LMTK1, SLC9D1, RER1, MIR487B, PKP3, P4HA3, SIGIRR, AGAP1, GMIP, MIR421, MIR302A, PSG8, MAP3K11, TUBGCP6, IL18BP, GLRX5, SPDEF, FBXO6, LRRC37B,
USP32, HNRNPA1L3, MIR503, HAGHL, ULK3, MAB21L2, GPAA1, C1RL, ZNF668, BIN3, RAB8B, SUFU, PRSS1, CASS4, AJUBA, CTRL, EIF4EBP3, AOX2P, SPTBN2, DLG4, CLDN3, LCN2, ZNHIT2, TAS2R46, PRSS3P2,
SRPK3, CLDN4, UCN2, MBNL1, ZNF90, SCAPER, MIR374B, CHMP2A, ATG9A, CBX5, ALKBH4, TAS2R43, JTB, PCDHGA5, MT2A, ZNF708, PLIN5, PFDN2, CTSA, TMEM127, DND1, ZFAND2A, SPRED2, PIK3CB, MIR24-1,
RANBP1, MATN1, KLHL17, UTP14C, MIR451A, POU5F2, WNT6, ANKRD13D, TOMM6, ZNF146, WNT10A, RTN4, DLX1, CHMP6, ZNF490, AMDHD2, POLR1A, CHAD, CEACAM1, ITPKC, DUSP13B, TAS2R36, HECTD3, PLA2G3, LRRC37A2,
SDHD, DHX38, MUS81, NOTCH2, MIR381, IFITM3, SYF2, TAS2R4, PRPF4, XRN1, RTBDN, PAQR4, CKM, PER1, NTF4, TATDN2, NEURL2, RDH14, MORN1, TXNL4B, PTPRCAP, NDUFV2, PEMT, NLRP10, PCNA,
UNC50, NUDT8, PHLPP2, NOLC1, UQCR10, RPP25, PALM, CEACAM4, ARPC3, KCNJ14, CPT1B, MIR451B, HUS1B, ZNF654, SVEP1, PRPH, MIR1247, INPP5J, FOXRED2, CRADD, LHX1, CPT1C, TLCD2, TTC39A, CRYAA,
CDCP1, ZNF726, NMRAL1, EME1, FOSB, FBRS, METTL3, KCNIP3, LRWD1, ST3GAL4, CD2BP2, MYOZ3, ZNF716, FES, KCTD5, COA5, LRRC37A3, NTN5, GP5, MIR181A1, CD79B, TET3, NPPC, KLHDC8B, SP7,
RBM33, TM9SF1, FBXL6, MIR302C, ZNF768, S100A2, TAS2R31, ZNF718, RPS21, FGF17, CKMT2, B4GALNT4, RORC, NIP7, OR10AD1, SUCLG2, IFITM1, MYO15A, RNF169, CEACAM21, LAG3, GPX2, ANKZF1, CNPY2, VILL,
SPDYE4, TAOK1, TARBP2, RHOF, PRSS3, UBL4A, BTBD19, NOC2L, MT3, ZNF117, LY75-CD302, TMEM200B, EHMT1, SUGT1, CRYAB, CARNS1, GP9, HNRNPA1L2, MIF, ABTB1, MOCOS, SMURF2, LCN8, HEBP1, MEG8,
SLC50A1, ALOX12B, USP20, IGFLR1, ACADS, PSG3, CUZD1, OR1N2, TRIP11, NRGN, PCDHGA11, GPT, IFITM2, CAMKK1, DTYMK, ACADVL, NT5C1B-RDH14, UTP14A, PLEKHG4, F10, METTL6, FLRT1, ASPRV1, UBE2M, LHX2,
LAT, KRT7, HPCAL4, USP6, MGAT5, GSDMD, RHBDL3, ZMAT5, CORO1A, ARFIP2, TYMP
